Cell type: Proinflammatory, Skin
Species: Homo sapiens
Database: singleCellBase
Papers: Human Dermal Fibroblast Subpopulations Are Conserved across Single-Cell RNA Sequencing Studies
Tissue: Skin

Markers, PMID 33385399 (5):
- CCL19 (C-C motif chemokine ligand 19)
- CXCL2 (C-X-C motif chemokine ligand 2)
- CXCL3 (C-X-C motif chemokine ligand 3)
- APOE (apolipoprotein E)
- EFEMP1 (EGF-like fibulin extracellular matrix protein 1)
